Scutellaria baicalensis extract
Homo sapiens, Harmonizome dataset CTD Gene-Chemical Interactions

Link: http://ctdbase.org/detail.go?type=chem&acc=C499814
Set type: chemical
Association: gene-chemical associations by manual literature curation
Measurement: association by literature curation

Genes (7):
- CCND1 (cyclin D1)
- PTGS2 (prostaglandin-endoperoxide synthase 2)
- KLK3 (kallikrein related peptidase 3)
- CDK1 (cyclin dependent kinase 1)
- CASP3 (caspase 3)
- NOS2 (nitric oxide synthase 2)
- BAX (BCL2 associated X, apoptosis regulator)
